Organism: Homo sapiens
Source: miEAA, GO Annotations indirect mature (part 1 of 2)

microRNAs (1830):
hsa-miR-4643, hsa-miR-4292, hsa-miR-3940-3p, hsa-miR-208b-5p, hsa-miR-4444, hsa-miR-6862-5p, hsa-miR-8066, hsa-miR-493-3p, hsa-miR-1271-5p, hsa-miR-6894-5p, hsa-miR-4691-5p, hsa-miR-4659b-3p, hsa-miR-383-5p, hsa-miR-6130, hsa-miR-4708-3p, hsa-miR-6847-5p, hsa-miR-1226-5p, hsa-miR-607, hsa-miR-4322, hsa-miR-6805-3p, hsa-miR-1298-3p, hsa-miR-455-3p, hsa-miR-6771-5p, hsa-miR-4421, hsa-miR-337-3p,
hsa-miR-7852-3p, hsa-miR-23b-5p, hsa-miR-450b-3p, hsa-miR-370-3p, hsa-miR-24-3p, hsa-miR-1247-3p, hsa-miR-940, hsa-miR-20b-3p, hsa-miR-548ap-3p, hsa-miR-4270, hsa-miR-4438, hsa-miR-6873-3p, hsa-miR-26a-1-3p, hsa-miR-493-5p, hsa-miR-6747-3p, hsa-miR-25-5p, hsa-miR-628-3p, hsa-miR-6732-5p, hsa-miR-216a-5p, hsa-miR-548ad-3p, hsa-miR-657, hsa-miR-1290, hsa-miR-548am-3p, hsa-miR-4796-5p, hsa-miR-3689e,
hsa-miR-6758-3p, hsa-miR-378j, hsa-miR-4495, hsa-miR-6852-5p, hsa-miR-1321, hsa-miR-28-5p, hsa-miR-29b-3p, hsa-miR-4466, hsa-miR-1267, hsa-miR-3174, hsa-miR-6812-3p, hsa-miR-1301-3p, hsa-miR-6810-5p, hsa-miR-128-2-5p, hsa-miR-4659b-5p, hsa-miR-6869-5p, hsa-miR-4775, hsa-miR-371b-5p, hsa-miR-6829-5p, hsa-miR-5100, hsa-miR-548ac, hsa-miR-371a-5p, hsa-miR-324-5p, hsa-miR-139-5p, hsa-miR-1275,
hsa-miR-541-5p, hsa-miR-6734-3p, hsa-miR-3180, hsa-miR-6853-5p, hsa-miR-7851-3p, hsa-miR-148a-3p, hsa-miR-100-3p, hsa-miR-6833-3p, hsa-miR-3202, hsa-miR-6074, hsa-miR-3622a-3p, hsa-miR-548at-3p, hsa-miR-4533, hsa-miR-340-3p, hsa-miR-515-3p, hsa-miR-4659a-5p, hsa-miR-4778-3p, hsa-miR-30a-5p, hsa-miR-1228-3p, hsa-miR-100-5p, hsa-miR-4498, hsa-miR-4728-5p, hsa-miR-106b-5p, hsa-miR-4462, hsa-miR-3190-5p,
hsa-miR-516b-5p, hsa-miR-1299, hsa-miR-4732-5p, hsa-miR-2116-5p, hsa-miR-4252, hsa-miR-642b-5p, hsa-miR-2276-3p, hsa-miR-499b-5p, hsa-miR-579-3p, hsa-miR-4468, hsa-miR-16-1-3p, hsa-miR-5690, hsa-miR-376b-5p, hsa-miR-6794-5p, hsa-miR-6860, hsa-miR-623, hsa-miR-4731-5p, hsa-miR-6727-3p, hsa-miR-4327, hsa-miR-3912-3p, hsa-miR-6840-5p, hsa-miR-6851-5p, hsa-miR-302c-3p, hsa-miR-3146, hsa-miR-6874-5p,
hsa-miR-6845-5p, hsa-miR-6848-3p, hsa-miR-379-3p, hsa-miR-3184-5p, hsa-miR-6800-5p, hsa-miR-6505-5p, hsa-let-7a-2-3p, hsa-miR-4471, hsa-miR-4795-5p, hsa-miR-553, hsa-miR-658, hsa-miR-433-5p, hsa-miR-6793-3p, hsa-miR-199b-3p, hsa-miR-147a, hsa-miR-214-5p, hsa-miR-8085, hsa-miR-548x-5p, hsa-miR-4799-3p, hsa-miR-4276, hsa-miR-671-5p, hsa-miR-376c-5p, hsa-miR-6772-3p, hsa-miR-200b-3p, hsa-miR-590-3p,
hsa-miR-7846-3p, hsa-miR-6784-3p, hsa-miR-3646, hsa-miR-6882-5p, hsa-miR-4685-5p, hsa-miR-31-5p, hsa-miR-7107-3p, hsa-miR-7107-5p, hsa-miR-7162-5p, hsa-miR-128-3p, hsa-miR-4713-5p, hsa-miR-6743-5p, hsa-miR-4640-5p, hsa-miR-6076, hsa-miR-5687, hsa-miR-1266-5p, hsa-miR-7152-5p, hsa-miR-4698, hsa-miR-570-3p, hsa-miR-3121-3p, hsa-miR-1252-3p, hsa-miR-519e-3p, hsa-miR-6504-3p, hsa-miR-6889-5p, hsa-miR-3156-3p,
hsa-miR-4665-5p, hsa-miR-106a-3p, hsa-miR-8068, hsa-miR-500b-3p, hsa-miR-6516-5p, hsa-miR-6788-5p, hsa-miR-4451, hsa-miR-5682, hsa-miR-548h-3p, hsa-miR-548ax, hsa-miR-32-5p, hsa-miR-17-3p, hsa-miR-208b-3p, hsa-miR-4422, hsa-miR-5692a, hsa-miR-6894-3p, hsa-miR-184, hsa-miR-4705, hsa-miR-6736-5p, hsa-miR-548e-5p, hsa-miR-1262, hsa-miR-548t-3p, hsa-miR-342-3p, hsa-miR-4272, hsa-miR-197-3p,
hsa-miR-6768-3p, hsa-miR-3145-5p, hsa-miR-30d-5p, hsa-miR-4736, hsa-miR-1303, hsa-miR-600, hsa-miR-6807-5p, hsa-miR-1238-3p, hsa-miR-4646-5p, hsa-miR-1228-5p, hsa-miR-3124-3p, hsa-miR-1273h-3p, hsa-miR-605-5p, hsa-miR-877-3p, hsa-miR-4744, hsa-miR-6854-3p, hsa-miR-4693-3p, hsa-miR-6877-3p, hsa-miR-5000-5p, hsa-miR-1249-5p, hsa-miR-3926, hsa-miR-4749-5p, hsa-miR-3170, hsa-miR-1208, hsa-miR-5695,
hsa-miR-4697-3p, hsa-miR-373-5p, hsa-miR-6815-3p, hsa-miR-6857-3p, hsa-miR-615-3p, hsa-miR-519a-5p, hsa-miR-6884-5p, hsa-miR-6722-3p, hsa-miR-27b-5p, hsa-miR-154-3p, hsa-miR-4763-3p, hsa-miR-4296, hsa-miR-451a, hsa-miR-5047, hsa-miR-513a-3p, hsa-miR-3927-5p, hsa-miR-219b-3p, hsa-miR-296-3p, hsa-miR-3152-5p, hsa-miR-3672, hsa-miR-605-3p, hsa-miR-8089, hsa-miR-29a-3p, hsa-miR-454-5p, hsa-miR-34b-3p,
hsa-miR-648, hsa-miR-5010-5p, hsa-miR-6729-3p, hsa-miR-7156-3p, hsa-miR-4433b-5p, hsa-miR-4724-5p, hsa-miR-149-5p, hsa-miR-548j-5p, hsa-miR-483-5p, hsa-miR-570-5p, hsa-miR-4680-5p, hsa-miR-5699-5p, hsa-miR-4649-5p, hsa-miR-23a-5p, hsa-miR-3136-5p, hsa-miR-4707-5p, hsa-miR-6728-3p, hsa-miR-130a-3p, hsa-miR-1270, hsa-miR-6806-3p, hsa-miR-4512, hsa-miR-8056, hsa-miR-4756-3p, hsa-miR-6791-3p, hsa-miR-375-3p,
hsa-let-7f-1-3p, hsa-miR-101-5p, hsa-miR-548i, hsa-miR-599, hsa-miR-543, hsa-miR-3606-5p, hsa-miR-7843-3p, hsa-miR-5197-3p, hsa-miR-4779, hsa-miR-130b-3p, hsa-miR-548am-5p, hsa-miR-466, hsa-miR-7847-3p, hsa-miR-6748-3p, hsa-miR-7-1-3p, hsa-miR-1827, hsa-miR-4469, hsa-miR-30c-1-3p, hsa-miR-6781-5p, hsa-miR-4291, hsa-miR-4799-5p, hsa-miR-365b-3p, hsa-miR-34a-3p, hsa-miR-6086, hsa-miR-192-3p,
hsa-miR-3689d, hsa-miR-582-5p, hsa-miR-4639-3p, hsa-miR-182-5p, hsa-miR-101-3p, hsa-miR-331-5p, hsa-miR-433-3p, hsa-miR-665, hsa-miR-4470, hsa-miR-4529-5p, hsa-miR-195-3p, hsa-miR-3690, hsa-miR-3185, hsa-miR-6848-5p, hsa-miR-4733-5p, hsa-miR-1225-3p, hsa-miR-4655-5p, hsa-miR-3122, hsa-miR-181b-3p, hsa-miR-6818-3p, hsa-miR-5579-3p, hsa-let-7a-5p, hsa-miR-577, hsa-miR-6790-5p, hsa-miR-6774-5p,
hsa-miR-4768-3p, hsa-miR-328-3p, hsa-miR-1255a, hsa-miR-1911-5p, hsa-miR-8059, hsa-miR-892a, hsa-miR-6842-3p, hsa-miR-3913-5p, hsa-miR-4742-3p, hsa-miR-520a-5p, hsa-miR-624-5p, hsa-miR-6736-3p, hsa-miR-487b-5p, hsa-miR-3620-3p, hsa-miR-548t-5p, hsa-miR-365b-5p, hsa-miR-6784-5p, hsa-miR-552-3p, hsa-miR-4433a-3p, hsa-miR-7845-5p, hsa-miR-4732-3p, hsa-miR-2113, hsa-miR-222-3p, hsa-miR-6805-5p, hsa-miR-4519,
hsa-miR-6792-5p, hsa-miR-206, hsa-miR-4659a-3p, hsa-miR-299-5p, hsa-miR-5008-5p, hsa-miR-4770, hsa-miR-675-5p, hsa-miR-764, hsa-miR-6827-3p, hsa-miR-616-5p, hsa-miR-150-5p, hsa-miR-5195-3p, hsa-miR-499a-3p, hsa-miR-561-3p, hsa-miR-2682-3p, hsa-miR-4301, hsa-miR-5583-3p, hsa-miR-6754-3p, hsa-miR-204-3p, hsa-miR-4685-3p, hsa-miR-383-3p, hsa-miR-3605-5p, hsa-miR-216b-3p, hsa-miR-212-5p, hsa-miR-3663-3p,
hsa-miR-921, hsa-miR-5000-3p, hsa-miR-329-3p, hsa-miR-153-5p, hsa-miR-6749-3p, hsa-miR-7156-5p, hsa-miR-96-5p, hsa-miR-218-5p, hsa-miR-6852-3p, hsa-miR-5094, hsa-miR-6715b-5p, hsa-miR-6825-5p, hsa-miR-6509-5p, hsa-miR-4776-3p, hsa-miR-874-5p, hsa-miR-8076, hsa-miR-188-3p, hsa-miR-3685, hsa-miR-6514-3p, hsa-let-7b-3p, hsa-miR-450b-5p, hsa-miR-4749-3p, hsa-miR-516a-3p, hsa-miR-339-5p, hsa-miR-3934-3p,
hsa-miR-6845-3p, hsa-miR-302b-3p, hsa-miR-2116-3p, hsa-miR-620, hsa-miR-548z, hsa-miR-3191-5p, hsa-miR-181c-5p, hsa-miR-301b-3p, hsa-miR-668-3p, hsa-miR-581, hsa-miR-4330, hsa-miR-142-5p, hsa-miR-767-5p, hsa-miR-193b-3p, hsa-miR-5196-5p, hsa-miR-4751, hsa-miR-506-3p, hsa-miR-3915, hsa-miR-4776-5p, hsa-miR-2115-3p, hsa-miR-326, hsa-miR-141-5p, hsa-miR-1268b, hsa-miR-125b-5p, hsa-miR-4763-5p,
hsa-miR-4649-3p, hsa-miR-4266, hsa-miR-324-3p, hsa-miR-5191, hsa-miR-3689a-3p, hsa-miR-1199-5p, hsa-miR-6516-3p, hsa-miR-6745, hsa-miR-3147, hsa-miR-619-5p, hsa-miR-6733-5p, hsa-miR-203b-3p, hsa-miR-374a-5p, hsa-miR-4287, hsa-miR-424-3p, hsa-miR-548y, hsa-miR-29b-1-5p, hsa-let-7g-3p, hsa-miR-4764-5p, hsa-miR-1197, hsa-miR-4434, hsa-miR-6787-3p, hsa-miR-6871-5p, hsa-miR-4797-5p, hsa-miR-6823-5p,
hsa-miR-4671-3p, hsa-miR-1224-3p, hsa-miR-936, hsa-miR-4467, hsa-miR-6742-3p, hsa-miR-4480, hsa-miR-3129-5p, hsa-miR-1289, hsa-miR-4686, hsa-miR-6798-5p, hsa-miR-3614-3p, hsa-miR-3180-5p, hsa-miR-4511, hsa-miR-6780b-5p, hsa-miR-4265, hsa-miR-890, hsa-miR-7158-3p, hsa-miR-4524a-3p, hsa-miR-138-1-3p, hsa-miR-4759, hsa-miR-744-3p, hsa-miR-6765-3p, hsa-miR-769-3p, hsa-miR-6514-5p, hsa-miR-4786-5p,
hsa-miR-876-5p, hsa-miR-338-5p, hsa-miR-6853-3p, hsa-miR-6839-5p, hsa-miR-25-3p, hsa-miR-6090, hsa-miR-4726-5p, hsa-miR-6808-3p, hsa-miR-548ar-3p, hsa-miR-133b, hsa-miR-6073, hsa-miR-6751-3p, hsa-miR-1298-5p, hsa-miR-575, hsa-miR-298, hsa-miR-6720-5p, hsa-miR-3186-5p, hsa-miR-5190, hsa-miR-758-3p, hsa-miR-96-3p, hsa-miR-23c, hsa-miR-5010-3p, hsa-miR-3165, hsa-miR-6757-5p, hsa-miR-4482-3p,
hsa-miR-455-5p, hsa-miR-6849-3p, hsa-miR-7-5p, hsa-miR-363-3p, hsa-miR-3169, hsa-miR-6752-5p, hsa-miR-3615, hsa-miR-3679-5p, hsa-miR-3681-3p, hsa-miR-217-5p, hsa-miR-18a-5p, hsa-miR-6770-5p, hsa-miR-609, hsa-miR-6789-3p, hsa-miR-4446-3p, hsa-miR-216a-3p, hsa-miR-7109-3p, hsa-miR-6793-5p, hsa-miR-1256, hsa-miR-6077, hsa-miR-221-3p, hsa-miR-5571-3p, hsa-miR-4701-5p, hsa-miR-149-3p, hsa-miR-3913-3p,
hsa-miR-4640-3p, hsa-miR-942-3p, hsa-miR-6739-3p, hsa-miR-8067, hsa-miR-381-3p, hsa-miR-1343-5p, hsa-miR-4281, hsa-miR-130b-5p, hsa-miR-3182, hsa-miR-664a-3p, hsa-miR-584-5p, hsa-miR-99b-3p, hsa-miR-548b-5p, hsa-miR-7159-3p, hsa-miR-6726-5p, hsa-miR-3175, hsa-miR-4538, hsa-miR-5195-5p, hsa-miR-4739, hsa-miR-370-5p, hsa-miR-148b-3p, hsa-miR-539-3p, hsa-miR-6089, hsa-miR-4657, hsa-miR-26b-5p,
hsa-miR-6821-3p, hsa-miR-3183, hsa-miR-7843-5p, hsa-miR-4668-3p, hsa-miR-181d-3p, hsa-miR-6809-5p, hsa-miR-548aw, hsa-miR-4784, hsa-miR-548az-5p, hsa-miR-6816-5p, hsa-miR-187-5p, hsa-miR-181c-3p, hsa-miR-140-3p, hsa-miR-655-5p, hsa-miR-1261, hsa-miR-6828-5p, hsa-miR-4439, hsa-miR-4696, hsa-miR-3606-3p, hsa-miR-4768-5p, hsa-miR-4445-5p, hsa-miR-4681, hsa-miR-563, hsa-miR-3121-5p, hsa-miR-6761-5p,
hsa-miR-548v, hsa-miR-494-5p, hsa-miR-520b-3p, hsa-miR-760, hsa-miR-5087, hsa-let-7i-5p, hsa-miR-6859-5p, hsa-miR-516b-3p, hsa-miR-224-5p, hsa-miR-3198, hsa-miR-548ah-3p, hsa-miR-5706, hsa-miR-641, hsa-miR-4536-5p, hsa-miR-3612, hsa-miR-122b-5p, hsa-miR-1250-3p, hsa-miR-1185-2-3p, hsa-miR-3929, hsa-let-7e-5p, hsa-miR-129-5p, hsa-miR-507, hsa-miR-875-3p, hsa-miR-6756-3p, hsa-miR-6807-3p,
hsa-miR-1285-3p, hsa-miR-4778-5p, hsa-miR-1224-5p, hsa-miR-3689b-5p, hsa-miR-6829-3p, hsa-miR-1183, hsa-miR-526a-5p, hsa-miR-5589-5p, hsa-miR-6778-5p, hsa-miR-9-5p, hsa-miR-138-2-3p, hsa-miR-6763-5p, hsa-miR-622, hsa-miR-5003-5p, hsa-miR-449c-5p, hsa-miR-4273, hsa-miR-2110, hsa-miR-6131, hsa-miR-4782-5p, hsa-miR-567, hsa-miR-670-5p, hsa-miR-4425, hsa-miR-362-3p, hsa-miR-3163, hsa-miR-4999-3p,
hsa-miR-27b-3p, hsa-miR-3189-5p, hsa-miR-520d-5p, hsa-miR-6758-5p, hsa-miR-6813-3p, hsa-miR-4525, hsa-miR-4786-3p, hsa-miR-545-3p, hsa-miR-3675-5p, hsa-miR-223-5p, hsa-miR-98-3p, hsa-miR-3187-5p, hsa-miR-6165, hsa-miR-6866-5p, hsa-miR-497-5p, hsa-miR-3613-3p, hsa-miR-3658, hsa-miR-3132, hsa-miR-652-5p, hsa-miR-766-3p, hsa-miR-6827-5p, hsa-miR-146a-3p, hsa-miR-6731-5p, hsa-miR-4452, hsa-miR-6728-5p,
hsa-miR-124-5p, hsa-miR-4700-5p, hsa-miR-4651, hsa-miR-3119, hsa-miR-6776-5p, hsa-miR-548o-5p, hsa-miR-6731-3p, hsa-miR-5009-3p, hsa-miR-30a-3p, hsa-miR-580-5p, hsa-miR-6854-5p, hsa-miR-3140-3p, hsa-miR-7154-3p, hsa-miR-6859-3p, hsa-miR-18a-3p, hsa-miR-302e, hsa-miR-1323, hsa-miR-6826-3p, hsa-miR-205-3p, hsa-miR-4455, hsa-miR-548as-3p, hsa-miR-181a-2-3p, hsa-miR-762, hsa-miR-518d-5p, hsa-miR-302b-5p,
hsa-miR-4742-5p, hsa-miR-3663-5p, hsa-miR-4709-3p, hsa-miR-33a-5p, hsa-miR-7106-3p, hsa-miR-30e-5p, hsa-miR-4753-5p, hsa-miR-548ay-3p, hsa-miR-6721-5p, hsa-miR-944, hsa-miR-302f, hsa-miR-196b-5p, hsa-miR-6513-5p, hsa-miR-211-5p, hsa-miR-4801, hsa-miR-6738-5p, hsa-miR-196a-3p, hsa-miR-4709-5p, hsa-miR-559, hsa-miR-649, hsa-miR-202-3p, hsa-miR-1470, hsa-miR-6741-5p, hsa-miR-6747-5p, hsa-miR-3682-3p,
hsa-miR-1185-5p, hsa-miR-512-3p, hsa-miR-18b-5p, hsa-miR-2355-5p, hsa-miR-4277, hsa-miR-651-3p, hsa-miR-6506-5p, hsa-miR-3126-5p, hsa-miR-8053, hsa-miR-654-5p, hsa-miR-3938, hsa-miR-556-3p, hsa-miR-487a-3p, hsa-miR-6772-5p, hsa-miR-33b-3p, hsa-miR-6837-3p, hsa-miR-598-3p, hsa-miR-3649, hsa-miR-6783-5p, hsa-miR-4453, hsa-miR-146a-5p, hsa-miR-3614-5p, hsa-miR-369-3p, hsa-miR-933, hsa-miR-4426,
hsa-miR-9500, hsa-miR-548ar-5p, hsa-miR-340-5p, hsa-miR-4761-5p, hsa-miR-5002-3p, hsa-miR-7159-5p, hsa-miR-5691, hsa-miR-7150, hsa-miR-16-5p, hsa-miR-5093, hsa-miR-134-5p, hsa-miR-6826-5p, hsa-miR-3680-3p, hsa-miR-302c-5p, hsa-miR-93-3p, hsa-miR-6735-5p, hsa-miR-3666, hsa-miR-6865-5p, hsa-miR-382-3p, hsa-miR-6084, hsa-miR-3616-5p, hsa-miR-873-5p, hsa-miR-542-3p, hsa-miR-4722-5p, hsa-miR-335-3p,
hsa-miR-6501-5p, hsa-miR-4646-3p, hsa-miR-522-5p, hsa-miR-611, hsa-miR-412-3p, hsa-miR-208a-3p, hsa-miR-4312, hsa-miR-6769a-5p, hsa-miR-548az-3p, hsa-miR-519e-5p, hsa-miR-6777-3p, hsa-miR-2052, hsa-miR-4781-3p, hsa-miR-124-3p, hsa-miR-377-3p, hsa-miR-6817-5p, hsa-miR-34c-5p, hsa-miR-411-3p, hsa-miR-200a-3p, hsa-miR-106a-5p, hsa-miR-4703-3p, hsa-miR-3664-5p, hsa-miR-548u, hsa-miR-513a-5p, hsa-miR-4284,
hsa-miR-145-3p, hsa-let-7g-5p, hsa-miR-3691-3p, hsa-miR-4648, hsa-miR-7111-3p, hsa-miR-628-5p, hsa-miR-2277-3p, hsa-miR-1184, hsa-miR-374b-5p, hsa-miR-5587-3p, hsa-miR-6734-5p, hsa-miR-1976, hsa-miR-424-5p, hsa-miR-7151-3p, hsa-miR-548f-3p, hsa-miR-664b-3p, hsa-miR-4475, hsa-miR-126-5p, hsa-miR-1203, hsa-miR-8079, hsa-miR-520c-3p, hsa-miR-6511b-3p, hsa-miR-4765, hsa-miR-6754-5p, hsa-miR-302d-5p,
hsa-miR-1912-3p, hsa-miR-5694, hsa-miR-6817-3p, hsa-miR-6882-3p, hsa-miR-5692b, hsa-miR-4695-5p, hsa-miR-631, hsa-miR-3126-3p, hsa-miR-4283, hsa-miR-3120-3p, hsa-miR-561-5p, hsa-miR-8065, hsa-miR-6824-5p, hsa-miR-5693, hsa-miR-3944-5p, hsa-miR-625-5p, hsa-miR-1282, hsa-miR-548ah-5p, hsa-miR-4662a-5p, hsa-miR-4432, hsa-miR-6759-5p, hsa-miR-423-5p, hsa-miR-7113-5p, hsa-miR-3201, hsa-miR-6801-3p,
hsa-miR-1972, hsa-miR-372-3p, hsa-miR-126-3p, hsa-miR-6508-5p, hsa-miR-3131, hsa-miR-214-3p, hsa-miR-8087, hsa-miR-6873-5p, hsa-miR-4752, hsa-miR-2115-5p, hsa-miR-193b-5p, hsa-miR-1207-3p, hsa-miR-3135b, hsa-miR-4430, hsa-miR-1277-5p, hsa-miR-4478, hsa-miR-137-3p, hsa-miR-4492, hsa-miR-4678, hsa-miR-4669, hsa-miR-4503, hsa-miR-6830-5p, hsa-miR-4293, hsa-miR-125a-5p, hsa-miR-6781-3p,
hsa-miR-650, hsa-miR-6515-5p, hsa-miR-492, hsa-miR-6512-3p, hsa-miR-6791-5p, hsa-miR-7108-3p, hsa-miR-4489, hsa-miR-3158-5p, hsa-miR-548aj-5p, hsa-miR-135a-3p, hsa-miR-365a-3p, hsa-miR-4675, hsa-miR-224-3p, hsa-miR-4309, hsa-miR-3668, hsa-miR-4516, hsa-miR-378a-3p, hsa-miR-3194-5p, hsa-miR-1297, hsa-miR-550a-3p, hsa-miR-520h, hsa-miR-6857-5p, hsa-miR-6847-3p, hsa-miR-3925-5p, hsa-miR-210-3p,
hsa-miR-548ap-5p, hsa-miR-4713-3p, hsa-miR-4753-3p, hsa-miR-363-5p, hsa-miR-548ao-3p, hsa-miR-924, hsa-miR-509-5p, hsa-miR-3167, hsa-miR-6501-3p, hsa-miR-4261, hsa-miR-1205, hsa-miR-3116, hsa-miR-186-5p, hsa-miR-548p, hsa-miR-520g-3p, hsa-miR-215-5p, hsa-miR-330-3p, hsa-miR-524-5p, hsa-miR-186-3p, hsa-miR-654-3p, hsa-miR-5194, hsa-miR-638, hsa-miR-210-5p, hsa-miR-27a-5p, hsa-miR-491-5p,
hsa-miR-520e-3p, hsa-miR-580-3p, hsa-miR-4760-3p, hsa-miR-3927-3p, hsa-miR-3665, hsa-miR-5091, hsa-miR-3153, hsa-miR-1284, hsa-miR-425-5p, hsa-miR-766-5p, hsa-miR-3155b, hsa-miR-4731-3p, hsa-miR-4535, hsa-miR-188-5p, hsa-miR-6890-3p, hsa-miR-5001-5p, hsa-miR-4431, hsa-miR-3977, hsa-miR-6716-5p, hsa-miR-6715b-3p, hsa-miR-6867-3p, hsa-miR-4278, hsa-miR-4695-3p, hsa-miR-103a-3p, hsa-miR-27a-3p

microRNA set: early endosome (GO:0005769)
